SPINK6 (Homo sapiens): relations recorded in curated interaction databases

SPINK6 interacts with APP (BioGRID) [PMID 21832049]; TGOLN2 (BioGRID) [PMID 35696571].